# Drug Withdrawal Symptoms

Organism: Homo sapiens
Source: DisGeNET, all sources
Class: Sign or Symptom

Score 0.3 or more (58):
ADCY1, ADCY8, ADORA1, ADORA2A, RHOA, AVP, BDNF, RUNX2, CCKBR, CHRM5, CHRNA5, CHRNA7, CHRNB2, CHRNB4, CNR1, CREB1, CRH, CRP, DRD2, FAAH, FOS, GNAI1, GNAO1, GNAS, GRIA1,
GRIA2, GRIN2A, HCRT, HCRTR1, HRH1, HRH2, HTR2C, IFNA2, SMAD1, SMAD5, MMP9, NOS2, NPY, NPTX2, NPY2R, OPRD1, OPRK1, OPRL1, PER1, PNOC, POMC, MAPK1, MAPK3, PRL, REN,
SLC6A1, SLC6A4, TACR1, PER3, PER2, CHRNA6, ARL6IP5, SMURF1

UMLS: C0086189
